# systemic scleroderma

Organism: Homo sapiens
Source: Harmonizome dataset DISEASES Text-mining Gene-Disease Association Evidence Scores
Set type: disease
Association: gene-disease associations from automated text-mining of biomedical literature
Measurement: association by text-mining

A scleroderma that is characterized by fibrosis (or hardening) of the skin and major organs, as well as vascular alterations, and autoantibodies.. A chronic multi-system disorder of CONNECTIVE TISSUE. It is characterized by SCLEROSIS in the SKIN, the LUNGS, the HEART, the GASTROINTESTINAL TRACT, the KIDNEYS, and the MUSCULOSKELETAL SYSTEM. Other important features include diseased small BLOOD VESSELS and AUTOANTIBODIES. The disorder is named for its most prominent feature (hard skin), and classified into subsets by the extent of skin thickening: LIMITED SCLERODERMA and DIFFUSE SCLERODERMA. (Experimental Factor Ontology, EFO_0000717)

Genes (418):
CENPB, TOP1, CCN2, TGFB1, COL1A2, FBN1, GIT2, FBLL1, CYCS, EDN1, HSPG2, SNRNP70, CENPS, ACE, CENPC, EDNRA, CD4, UBTF, VWF, FN1, SELE, TRIM21, IRF5, TSKU, CCL2,
MMP1, COL1A1, STAT4, IL6, ICAM1, SMAD3, BANK1, CCL18, CRP, AIF1, SFTPD, RPP25, IL2RA, MUC1, SMAD2, FAM167A, IL4, CD19, TIMP1, VCAM1, TNF, CD34, FOSL2, XYLT1, RPP38,
WDR11, BLK, HLA-DQB3, IL13, RO60, HLA-DRB1, RPP30, PPBP, PDZK1IP1, PTPN22, HLA-DPB1, IL1A, HLA-C, MPO, THBD, IFI16, CD79A, TGFB2, IL1B, HLA-DQB1, PLD4, IL2, ATP12A, ATP4A, IL13RA1,
TNFSF13B, TMEM11, ARHGEF1, XYLT2, CD247, PXK, FOXP3, TNIP1, TGFBR1, PF4, COMP, CXCL10, CAV1, CD226, MMP12, PYHIN1, TSPAN4, DCN, PSORS1C1, IL17A, MLN, ZNRD2, PSD3, ANXA5, CD40LG,
CD163, COL18A1, RPL7, ANXA11, CCL13, HNRNPC, SSRP1, TNFSF4, SELL, CTLA4, COL3A1, TNC, PRTN3, C4A, CXCR3, APOH, SP100, RPP40, PDGFB, F13A1, IL33, HBA2, SAMD3, CENPE, CXCL8,
TNFAIP3, HLA-DRB4, IL23R, COIL, CDHR5, CD163L1, HNRNPDL, PLOD2, HLA-A, CENPQ, TPPP2, FGF2, CD40, TGFB3, ALB, CD69, GIT1, PROM1, PDE5A, SARDH, REN, CENPT, MMP14, RNASEH2A, ZBTB2,
RHOB, VEGFA, PTGIR, SOD2, CENPF, SELP, ELOVL2, H3-5, NOS3, THBS1, CCL7, SIK1, PTPRC, CDH5, TIMP2, CDK5R1, WNT10B, SMAD7, KLHL12, CD22, STXBP6, NLRP1, HLA-DQA1, HBA1, PLAT,
TGFBR2, CALU, MMP3, HAPLN3, IFI44, JUN, CXCL12, CCR2, MMP9, KIAA0319L, IFNG, VCAN, DOK5, TBX21, SRPRA, MIF, CD109, NFKB1, ERAS, CD276, MNDA, HDAC7, H2AC20, H2AC18, H2AC19,
TNFRSF13C, MX1, SRC, SELPLG, LSS, CCR6, ESAM, TLR4, AP2S1, PLG, GOLGA4, RBM38, PYY, TLR3, F3, UTS2, TNFRSF1B, SPAG7, CYTH2, FCGR2A, CHRNA9, IL13RA2, TAC1, ALPG, S100A8,
ALPP, PLAU, ALPL, TIAL1, SPP1, MAGI2, HNRNPA2B1, SOX5, ANGPTL3, SERPINE1, MYBL2, GLB1, CCL3, DSG3, DSG1, KLHL7, HP, IRAK1, NPS, IL10, HPR, MMP2, MSRB1, FBF1, RPL10,
ADM, ADAP2, DDX19B, LOX, AKT1, KLK1, ARPC2, DACT2, TSPO, IFNA1, RHCE, HMGB2, SSB, PCNA, CD1C, GRB10, KLK12, PIP4K2C, SEPTIN2, NOS2, CD70, KLRB1, CENPA, ITGAM, SERPINC1,
MBTPS1, PISD, PRL, RPL14, LBR, PDGFRB, CTSG, FLT1, CD58, IL21R, IGFBP5, DACT1, GPR4, MKNK2, TLR7, YBX1, MFAP5, PDGFRA, S100A9, HLA-DRB5, IRF7, F2, VCL, LCP1, HDAC3,
SPARC, EGR1, CALCA, KDM3A, PPARG, ADAMTS13, WNT9A, PGF, OSM, SUV39H2, TNPO3, HRH2, HSPA14, TFRC, CENPH, CXCL9, IGFBP3, KNG1, KCNA5, PTBP1, TNFRSF6B, TNFRSF18, EDN2, LAIR1, SDC4,
AIM2, TICAM1, ARNT, RCN1, HLA-DQA2, INCENP, SPAG9, SULT2A1, XRCC4, CD93, NCAM1, TOP3A, EXOC2, GSTA3, CCL23, ANGPT2, JAZF1, GSTA2, HAX1, GSTA4, OASL, CD68, SLC38A1, C3, HLA-DPA1,
F2R, CXCL5, IL9, MPIG6B, GSTA1, CXCR2, WNT3A, JAM3, NANP, ATR, TREX1, WNT2, FKBP9, SMAD4, FKBP7, MET, NPY, NGF, PHRF1, LAG3, MSN, VIP, RUVBL1, F8, RHD,
ARHGEF19, CST1, TRAC, OAS2, FKBP3, FST, ADGRE1, NUCB2, GDF15, CTSV, IFNAR1, DECR1, FKBP6, NDN, TGS1, TIE1, SOD1, EDN3, CLIP1, GPR176, S100A7, ALAS2, GPR162, SRR, SETD1A,
TNFRSF21, DNAJB1, IFNGR1, ATF6, FBN2, ATF4, LCK, BGN, CCR1, XBP1, ETV3, CA9, RAG2, IKBKG, CTSL, SP1, PPT1, CTSK
